Organism: Homo sapiens
Source: ChEA3 tissue library, fibroblast
Content: genes co-expressed with the factor in samples of this tissue

Co-expressed genes (300):
CHD7, NR6A1, ACVR2B, LIN28B, ESRP1, TET1, TRIM71, ADD2, RP11-520B13.8, WNK3, ZNF462, STRBP, CECR2, IGF2BP1, USP44, ADGRV1, HLA-DPB2, FAM169A, GABRB3, GRID2, PHF21B, INPP5F, SALL4, NANOG, SMARCC1,
NKAIN1, PROM1, JARID2, TRIM24, RP5-1155K23.4, KDM6A, VWDE, PREX2, DGKK, P2RY1, FHIP1A, ALMS1, CCND2, JADE1, JMJD1C, CXADR, L1TD1, SEPHS1, MDN1, CRIPTO, CRIP3, JPH1, FNBP1L, ARFGEF3, FZD3,
TTC9, TDRP, LIN28A, PLCH1, AIF1L, B3GALT5, DUSP16, FGFR2, SALL2, LCK, HTR7, CAMKV, CCDC88C, SLC7A3, RP11-255H23.2, CALN1, RYR2, F11R, HOOK1, MAL2, COBL, KDF1, LRBA, RAB25, FHDC1,
AFDN, PHLPP1, GRK3, BEND3, PHC1P1, FABP6, PHC1, CGNL1, ADCY2, LEMD1, GRHL2, TC2N, SINHCAF, SORL1, KLKB1, CKMT1A, AASS, MED12L, SEMA6A, ZFP42, SYT6, MAP3K9, VRTN, FAR2P2, PROKR1,
MYO5C, MYCN, RBPMS2, ARID3B, RBM47, RP5-862P8.2, ENTREP1, RCC2, SYT2, OR13K1P, ACACA, RASL11B, NSD1, ZNF423, TUNAR, EPCAM, PRKX, NELL2, GCNT2, PAK1, BEND4, RP11-313J2.1, LRRN1, HSD11B2, NASP,
HLA-DPA3, NLN, CCDC141, VASH2, HCN4, TEX15, TICRR, ANKRD18CP, TERF1, EPB41, HMGB3, EIF4EBP2, FGFBP3, GABRQ, KDM1A, ZNF732, PAIP2B, CALB1, ADAM22, CNOT1, TESMIN, PIM2, KLHL23, BPTF, AIF1,
SNRPN, RP11-255A11.4, GRIP1, RP11-78F17.3, EMX1, ZNF525, ZBTB39, IL17RD, H1-6, RFX7, MAP7, PRSS45P, CHST4, DCP2, PCDH11X, USP9X, FAM124A, GABRP, SEPTIN3, ANAPC1, ZNF532, AK4, KIF21B, TUBB2B, EPB41L4B,
C13orf42, IQGAP2, PPM1H, CD24, SYNE2, PHB1P2, DENND1C, KCNG3, PAICS, ZNF678, PRR14L, PDE7A, CUX2, GPR19, IGSF21, PTPRZ1, SBK1, UNC13A, PLEKHG4B, PLA2G3, VANGL2, PATJ, CACNA1B, TCEAL2, MBTD1,
STK26, SCG3, ZNF121, OR13H1, MAPK4, CKMT1B, RAPGEF5, WNK2, RP11-365D9.1, MYSM1, NDUFB8P1, GLDC, PRKCQ, KCNQ2, EP300, NLRP2, TMEM151B, ZNF93, TMEM125, POLR3G, CBX5, MRPS18AP1, LRP8, RAB11FIP4, CDS1,
ZDHHC22, MROH3P, RP11-185O21.1, OR5AW1P, EPHX3, CBL, IGSF9B, CBX2, TOX3, TMEM132B, SUMO2P2, N4BP3, CDH3, PLEKHH1, LRRC8B, ATF7IP, VN1R51P, N4BP2, SMIM24, TAF4B, MTCO3P35, LARS1, PRKCB, ZNF850, UGT8,
IGDCC3, MEX3A, BEX2, SEMA4D, NLGN4X, PRRC2C, XKR7, ARHGAP19, USP28, B3GNT7, RIMS3, WSCD1, KLHL4, DNMT3B, PRDM14, WFDC6, FUBP1, SOX13, ZNF483, RAB3C, IGF2BP3, PTBP3, FREM2, PPP1R16B, PPM1E,
STON2, HSP90AB1, CRABP1, CBLC, AC109631.1, BRWD3, RESF1, QSER1, IGSF1, SET, BNIP3P39, PCDH1, MARK1, RIMS4, PSIP1, EPHA1, HOMER1, KIAA1671, PROK2, SPRY4, ZMYM2, GGA2, GPR63, DSG2, HSD17B4

Transcription factor: POU2F1 (POU class 2 homeobox 1)
